Organism: Xenopus laevis
Source: Alliance of Genome Resources disease annotations
Evidence codes: IEA electronic annotation

Associated genes (3):
- xrcc1.S (X-ray repair complementing defective repair in Chinese hamster cells 1 S homeolog): implicated via orthology, IEA based on XRCC1 (Hsa)
- dpyd.L: implicated via orthology, IEA based on DPYD (Hsa)
- xrcc1.L (X-ray repair complementing defective repair in Chinese hamster cells 1 L homeolog): implicated via orthology, IEA based on XRCC1 (Hsa)

Disease: dihydropyrimidine dehydrogenase deficiency
A purine-pyrimidine metabolic disorder that is an autosomal recessive metabolic disorder in which there is absent or significantly decreased activity of dihydropyrimidine dehydrogenase, an enzyme involved in the metabolism of uracil and thymine.
Identifier: DOID:14218
Synonyms: dihydropyrimidine dehydrogenase deficiencies; dihydropyrimidinuria; Dihydropyrimidinurias; dihydrouracil dehydrogenase deficiency; DPD Deficiencies; DPD Deficiency
Parent terms: is a purine-pyrimidine metabolic disorder
